Organism: Homo sapiens
Source: Harmonizome dataset PFOCR Pathway Figure Associations 2023
Set type: pathway

Genes (11):
LRP5 BMP2 SMAD4 RUNX2 EPHB4 ATF4 FOS SYK JUN NFATC1 FAS

Gene list: PMC3035871__F2
Targeting Fas in osteoresorptive disorders (Pathway Figure Optical Character Recognition, )
Study: PMC3035871
Link: https://pfocr.wikipathways.org/figures/PMC3035871__F2.html
